# Extended synaptotagmins (ESYT)

Organism: Homo sapiens
Source: HGNC gene groups

References: PMID:17672888.

Members (3):
- ESYT1 (extended synaptotagmin 1)
- ESYT2 (extended synaptotagmin 2)
- ESYT3 (extended synaptotagmin 3)

Identifier: HGNC group 827
Parent terms: subgroup of C2 domain containing
